Organism: Homo sapiens
Source: CellMarker 2.0
Tissue: Lung
Condition: normal

Marker genes (8):
- CCR7 (C-C motif chemokine receptor 7): experiment (PMID 34127431)
- IL7R (interleukin 7 receptor): experiment (PMID 34127431)
- CD8A (CD8 subunit alpha): experiment (PMID 31892341)
- CD3E (CD3 epsilon subunit of T-cell receptor complex): experiment (PMID 31892341)
- FOXP3 (forkhead box P3): experiment (PMID 34127431)
- Mini80: experiment (PMID 32882007)
- CD4 (CD4 molecule): experiment (PMID 31892341, 34127431)
- IL2RA (interleukin 2 receptor subunit alpha): experiment (PMID 34127431)

Cell type: CD4+ T cell, Lung
Cell Ontology: CL:0000624
Papers: scRNA-seq assessment of the human lung, spleen, and esophagus tissue stability after cold preservation. Genome biology 2020 (PMID 31892341) | Cell-Free DNA in Pediatric Solid Organ Transplantation Using a New Detection Method of Separating Donor-Derived from Recipient Cell-Free DNA . Clinical chemistry 2020 (PMID 32882007) | AI-guided discovery of the invariant host response to viral pandemics. EBioMedicine 2021 (PMID 34127431)
